Organism: Homo sapiens
Source: Harmonizome dataset Kinase Library Serine Threonine Kinome Atlas
Set type: kinase
Association: substrate-kinase associations from high-thorughput phosphoproteomics data
Measurement: protein phosphorylation by PSPA

Genes (100):
MISP, SYDE1, CHAMP1, INPPL1, ARHGEF5, ARHGEF1, NECAB2, BBC3, ARHGEF40, FOXL2, PRKAG2, MYRF, SGPP1, NHERF4, ANKRD11, TUSC1, CRY2, ARHGEF17, MED14, KMT2B, PML, CACNA1H, CBARP, PERM1, NKX2-4,
TFPT, PHLDB1, TRIP10, SFPQ, SRP72, HJURP, ADRB1, CCDC137, DUSP8, SEMA4C, PRRC2A, SLC12A9, FLJ22184, BRSK1, ZBTB16, BCL9L, INO80B, PAK4, SH3PXD2B, ARHGAP4, HCN2, MEX3A, RABEPK, DTX1, YIPF1,
COL14A1, DRD4, PROSER3, SLAIN2, ZFPM1, PCNX3, CDHR5, CNOT12, MPLKIP, RB1, CDT1, NFATC4, DNLZ, WNK3, MGA, GAS2L1, TBKBP1, NOTCH3, RBBP8NL, ZFHX3, ERF, MTX1, CARMIL2, KIFC3, SRCAP,
AHDC1, DYRK2, TWIST1, TPR, PPP4R2, CCDC86, CENPT, RASIP1, GAREM2, NOP9, PIKFYVE, DCAF10, KCTD2, VPS37D, ZC3H13, ARHGAP22, SIPA1L3, TAF4, HDLBP, LSR, WDFY4, TNRC18, ITPKB, INPP5D, CAMSAP3

Set: P38G
mitogen-activated protein kinase 12. Activation of members of the mitogen-activated protein kinase family is a major mechanism for transduction of extracellular signals. Stress-activated protein kinases are one subclass of MAP kinases. The protein encoded by this gene functions as a signal transducer during differentiation of myoblasts to myotubes. [provided by RefSeq, Jul 2008] (NCBI Entrez Gene Database, 6300)
